GO term: negative regulation of double-strand break repair via homologous recombination
Species: Escherichia coli K-12
Database: Gene Ontology annotations
Description: Any process that stops, prevents, or reduces the frequency, rate or extent of double-strand break repair via homologous recombination.
Identifier: GO:2000042
Synonyms: negative regulation of HDR; negative regulation of homologous recombinational repair; negative regulation of homology-directed repair; negative regulation of HRR; negative regulation of Rad51-dependent recombinational repair; negative regulation of Rhp51-dependent recombinational repair
Parent terms: is a regulation of double-strand break repair via homologous recombination; is a negative regulation of DNA recombination; is a negative regulation of double-strand break repair
Regulates: negatively regulates double-strand break repair via homologous recombination
Aspect: biological process
Evidence codes: IBA biological aspect of ancestor

Genes annotated directly (1):
- recD (exodeoxyribonuclease V subunit RecD): involved in, IBA
